# beta-glucoside catabolic process

Organism: Rattus norvegicus
Source: Gene Ontology annotations
Aspect: biological process
Evidence codes: IDA direct assay; ISO sequence orthology

The chemical reactions and pathways resulting in the breakdown of beta-glucoside.

Genes annotated directly (2):
- Gba1 (glucosylceramidase beta 1): involved in, IDA PMID:3932339
- Gba3 (glucosylceramidase beta 3): involved in, ISO

Identifier: GO:1901805
Synonyms: beta-glucoside breakdown; beta-glucoside catabolism; beta-glucoside degradation
Parent terms: is a glycoside catabolic process
